Organism: Homo sapiens
Source: Rat Genome Database disease ontology annotations
Evidence codes: IAGP association of genotype and phenotype

Genes annotated directly (1):
- BRCA1 (BRCA1 DNA repair associated): IAGP from OMIM; IAGP from ClinVar PMID:10644434; IAGP from ClinVar PMID:10882858; 49 more

Disease: Fanconi anemia complementation group S
A Fanconi anemia characterized by developmental delay apparent from infancy, short stature, microcephaly, and coarse dysmorphic features that has material basis in compound heterozygous or homozygous mutation in the BRCA1 gene on chromosome 17q21.
Identifier: DOID:0060979
Synonyms: FANCS
Parent terms: is a autosomal recessive disease; is a Fanconi anemia
